Organism: Homo sapiens
Source: Enrichr library ENCODE Histone Modifications 2015
Set type: genes marked by a histone modification in a cell type, from ChIP-seq
Resource: http://genome.ucsc.edu/ENCODE/downloads.html

Genes (2220):
A4GALT AARD ABCB4 ABCC13 ABHD12B ABLIM2 ABO ABRA ACACB ACADL ACAN ACER1 ACHE ACOT12 ACP5 ACSL4 ACSS3 ACTA1 ACTL6B ACTN2 ACVR2B ADAM11 ADAM12 ADAM19 ADAM23
ADAM30 ADAM33 ADAM5 ADAMTS12 ADAMTS16 ADAMTS18 ADAMTS2 ADAMTS20 ADAMTS3 ADAMTSL3 ADAP1 ADAP2 ADARB2 ADCY2 ADCY5 ADCY8 ADCYAP1 ADCYAP1R1 ADGRA2 ADGRB3 ADGRD1 ADGRD2 ADGRG2 ADM2 ADRA1A
ADRA2B ADRB1 ADSS1 AFF2 AGTR1 AGXT2 AIFM3 AKAIN1 AKR7L ALDH1A2 ALDH1L1 ALDH5A1 ALKAL1 ALKAL2 ALPK3 ALX1 AMHR2 AMIGO1 AMZ1 ANGPT1 ANKDD1A ANKRD18DP ANKRD19P ANKRD20A8P ANKRD26P3
ANKRD29 ANKRD30BL ANKRD34B ANKRD35 ANKRD36BP2 ANKRD45 ANKRD55 ANKRD63 ANKS1B ANO1 ANO2 ANO3 ANO5 ANOS1 ANPEP ANXA6 AOX2P APBA1 APBB1 APBB1IP APLP1 APOA4 APOB APOC1P1 APOE
AQP4 AQP4-AS1 AQP8 ARFGEF3 ARHGAP40 ARHGDIG ARHGEF10L ARHGEF17 ARHGEF40 ARHGEF9 ARID3C ARL5C ARMC3 ARMCX2 ARNT2 ARRB1 ART1 ART5 ARVCF ASCL1 ASCL4 ASGR1 ASPDH ASPG ASRGL1
ASTN1 ASTN2 ASXL3 ATCAY ATOH1 ATOH7 ATP10A ATP13A4 ATP1B2 ATP2C2 ATP4B ATP6V1C2 ATP7B ATP8A1 ATXN8OS AUTS2 AVPR1A AVPR1B B3GALT5-AS1 B3GNT7 B4GALNT2 BAIAP3 BCL2L10 BCL2L14 BCL6B
BEGAIN BEND5 BEX5 BGN BICC1 BICDL2 BIK BMERB1 BMP3 BMP6 BMP8A BMP8B BMPR1B BNC2 BOLL BPI BRINP1 BRINP2 BRINP3 BRSK1 BRSK2 BSND BSPRY BTN1A1 C10orf53
C10orf88 C11orf87 C14orf39 C16orf96 C19orf38 C1QL1 C1QL3 C1QTNF12 C1QTNF5 C22orf31 C2CD4A C2CD4B C2CD4C C5orf52 C6orf147 C7orf57 C8orf34 C9orf50 CA10 CA11 CA14 CA4 CA8 CABP7 CACNA1A
CACNA1D CACNA1S CACNA2D4 CACNB2 CACNB4 CADM4 CADPS CADPS2 CALB1 CALB2 CALCR CALHM6 CALY CAMK1 CAMK1D CAMK1G CAMK2B CAMK2N2 CAMKV CAND2 CARTPT CASKIN1 CASR CBLN1 CBLN4
CBY2 CCDC110 CCDC152 CCDC166 CCDC170 CCDC172 CCDC175 CCDC177 CCDC178 CCDC181 CCDC183 CCDC185 CCDC3 CCDC39 CCDC78 CCDC8 CCKBR CCL18 CCL26 CCL3 CCN3 CCN4 CCNA1 CCNI2 CCNP
CCR9 CCRL2 CD200 CD300A CD302 CD34 CD37 CD38 CD48 CD6 CD70 CD86 CD8B CDC27 CDH11 CDH12 CDH2 CDH23 CDH7 CDHR1 CDK5R2 CDX1 CDX4 CEACAM3 CEACAM8
CECR7 CELF2 CELF3 CELSR3 CER1 CERS1 CES1 CFAP161 CFAP276 CFAP47 CFAP74 CFAP90 CFAP91 CFD CGREF1 CH25H CHAD CHAT CHDH CHGB CHIC1 CHL1 CHN1 CHN2 CHP2
CHRD CHRM2 CHRNA3 CHRNA7 CHRNB2 CHRNB4 CHST1 CHST10 CHST2 CHST6 CHST8 CHST9 CHSY3 CILP2 CIMAP1A CIZ1 CKB CKM CLC CLCNKA CLDN11 CLDN14 CLDN23 CLDN3 CLDN5
CLDN9 CLEC12A CLEC4E CLEC4GP1 CLEC4M CLEC6A CLIC6 CLMP CLPSL2 CLRN1 CLRN1-AS1 CLSTN2 CLVS2 CMA1 CMKLR1 CMPK2 CMTM2 CMTM8 CNFN CNGA3 CNIH3 CNMD CNR1 CNRIP1 CNTN1
CNTN4 CNTN5 CNTN6 CNTNAP2 CNTNAP5 COBL COCH COL11A1 COL1A2 COL21A1 COL24A1 COL26A1 COL4A3 COL4A4 COL4A5 COL4A6 COL6A2 COL6A5 COL9A2 COLEC12 COLGALT2 CORO2B COX4I2 COX6A2 CPAMD8
CPE CPEB1 CPLX4 CPNE7 CPVL CR1L CR2 CRABP2 CRCT1 CRIP1 CRIPTO3 CRISP2 CRISPLD1 CRISPLD2 CRMP1 CRX CRY2 CRYAB CRYBA4 CRYGA CRYGD CSDC2 CSF2RB CSMD3 CSPG4
CSPG5 CSTF2 CT83 CTHRC1 CTNND2 CTPS2 CTSF CTSH CUX2 CWH43 CXCL16 CXXC5 CYFIP2 CYGB CYP11B1 CYP17A1 CYP1A2 CYP1B1 CYP24A1 CYP26B1 CYP2A13 CYP2A6 CYP2F1 CYP2J2 CYP2U1
CYP4A11 CYP4F2 CYP4F22 CYP4F8 CYP4X1 CYRIA CYS1 DACH1 DACH2 DACT2 DAPK2 DBNDD2 DBX1 DCAF12L2 DCC DCHS2 DCLK1 DCLK2 DCSTAMP DDX25 DEFB127 DEFB136 DEGS2 DES DGCR5
DGKG DGKI DHH DHRS2 DIPK1B DIPK1C DIRAS2 DIRAS3 DKK2 DLEC1 DLEU7 DLGAP1 DLL3 DMKN DMP1 DMRT1 DMRTA2 DNAH11 DNAH2 DNAI2 DNASE1L2 DNER DOC2A DOC2B DOC2GP
DOCK10 DOCK2 DOK5 DOK6 DPEP1 DPEP3 DPF1 DPP4 DPP6 DPY19L2 DPY19L2P2 DPY19L2P4 DPYS DPYSL2 DPYSL3 DRAXIN DRC11 DRC2 DRC7 DRD1 DRD4 DRD5 DSCR10 DUSP15 DUSP26
DUSP8 DYDC1 DYDC2 DYNAP DYNC1I1 DYNLT5 DZIP1 EBF1 EBF2 EBI3 ECEL1 ECEL1P2 ECRG4 EDIL3 EDN3 EEF1DP3 EFCAB13 EFCC1 EFR3B EGFLAM EGR2 EGR4 EIF4E3 ELANE ELAPOR1
ELAPOR2 ELAVL3 ELAVL4 ELFN2 ELMO1 ELOVL2 ELOVL3 EMILIN2 EMILIN3 EML5 EML6 ENDOU ENO2 ENPEP ENPP1 ENPP4 ENTHD1 ENTREP1 ENTREP2 EPB41L1 EPB41L3 EPDR1 EPHA10 EPHA3 EPHA5
EPHA6 EPHX3 EPO ERBB4 ERICH5 ESPN ESX1 ESYT3 ETNPPL ETV7 EXOC3L2 EXOC3L4 EYA1 EYA2 EYA4 EZH1 F10 F13A1 F2R F7 FAAP20 FAM107B FAM110B FAM120A2P FAM135B
FAM138D FAM153CP FAM162B FAM163A FAM167A FAM167A-AS1 FAM171B FAM174B FAM181A-AS1 FAM184B FAM228A FAM47E-STBD1 FAM81A FANCI FANK1 FAT4 FATE1 FBLL1 FBLN2 FBLN5 FBN3 FBP1 FBP2 FBXL21P FBXL7
FBXO32 FBXO39 FCAMR FER1L6 FEZF1 FEZF2 FFAR2 FGA FGF1 FGF10 FGF13 FGF14 FGF17 FGF2 FGF20 FGF23 FGF5 FHL2 FHL5 FHOD3 FIBIN FKBP10 FKBP1B FKBP4 FLJ22184
FLJ35024 FLJ42102 FLJ43826 FLNC FLT1 FLT4 FMNL1 FNDC5 FNDC7 FOLH1 FOLR2 FOXB1 FOXB2 FOXC2 FOXD3 FOXD4L1 FOXE1 FOXG1 FOXI2 FOXO4 FREM2 FREM3 FRMD7 FRMPD4 FSCN2
FSIP2 FSTL4 FSTL5 FUCA1 FUT9 FXYD2 FXYD6 FXYD6-FXYD2 FXYD7 FZD10-AS1 FZD4 FZD9 G0S2 G6PC1 GAB2 GAB3 GABRA1 GABRA2 GABRA3 GABRA5 GABRB1 GABRB2 GABRB3 GABRD GABRG1
GABRG3 GAD2 GAL GALNT13 GALNT16 GALNT17 GALNT8 GALNTL6 GALR2 GALR3 GAPDHS GAREM2 GARIN1B GAS2L2 GAS7 GATA6 GBP4 GCGR GCKR GDAP1L1 GDF1 GDF15 GFI1 GFRA2 GFRA3
GHSR GIMAP7 GIPC2 GIPC3 GIPR GJA3 GJB6 GJD3 GJD4 GLB1L2 GLDC GLDN GLP1R GLRA1 GLRA3 GLS2 GLT1D1 GLT8D2 GLUD2 GML GNA14 GNG7 GOT1L1 GP1BB GPC2
GPC3 GPC4 GPC6 GPM6A GPM6B GPR139 GPR149 GPR150 GPR158 GPR37 GPR6 GPR61 GPR68 GPR88 GPRASP2 GPRC5B GPRIN3 GPT GRAP2 GREB1L GREM2 GRIA1 GRIA2 GRIA3 GRIA4
GRID1 GRID2 GRIK1 GRIN1 GRIN2A GRIN2D GRIN3A GRIN3B GRM1 GRM3 GRM6 GRP GSC2 GSG1L GTF2A1L GUCY1A1 GUCY1A2 GUCY1B1 GUCY2F GUSBP5 GYG2 GYPC H1-7 HAAO HAMP
HAND1 HAP1 HAPLN4 HAS1 HAS2 HAS2-AS1 HBA1 HBD HBM HCK HCRTR1 HCRTR2 HDAC9 HDC HELT HERC5 HES2 HES3 HES7 HEY2 HFM1 HHATL HHEX HID1 HLA-DRB6
HLA-L HLF HOPX HPCA HPCAL4 HPDL HPGD HPN HRC HRK HS3ST3A1 HS3ST3B1 HS3ST4 HSD17B10 HSF4 HSPA12B HTR1A HTR1B HTR1E HTR3B HTR6 HTRA3 HUNK ICA1 ICAM1
IFITM5 IFNA13 IFNA22P IFNA5 IFNAR2 IFNW1 IGF1 IGFBP5 IGFL4 IGLON5 IHH IHO1 IL11 IL12RB2 IL17A IL17C IL17D IL17RB IL17RD IL1RAPL1 IL21R IL27 IL2RA IL31 IL3RA
IL40 IL5RA INA INHBE INPP4B INSL5 INSR INSYN2A INTS4P1 IPO5 IQCF3 IQSEC2 IRAK3 IRF5 IRF8 IRGC IRX6 ISL1 ISL2 ISM2 ITGA8 ITIH5 ITM2C JAKMIP2 JAM3
JPH3 KATNAL2 KAZN KBTBD11 KBTBD13 KCNA3 KCNA4 KCNA6 KCNB2 KCNC1 KCNC3 KCND2 KCND3 KCNE4 KCNG3 KCNG4 KCNH7 KCNH8 KCNIP4 KCNJ11 KCNJ2 KCNJ2-AS1 KCNJ3 KCNJ6 KCNJ8
KCNK12 KCNK13 KCNK16 KCNK17 KCNK5 KCNK9 KCNMB1 KCNMB2 KCNMB3 KCNMB4 KCNN1 KCNN2 KCNQ5 KCNT2 KCNV1 KCP KCTD14 KCTD19 KCTD6 KCTD8 KDR KHDC1 KHDRBS2 KHDRBS3 KIAA0408
KIAA1210 KIAA1217 KIAA1755 KIF19 KIF26B KIF4A KIRREL2 KIRREL3 KIRREL3-AS3 KISS1R KIT KL KLF1 KLF17 KLHDC7B KLHDC8A KLHL1 KLHL10 KLHL13 KLHL33 KLHL35 KLHL40 KLK1 KLK12 KLK13
KLK15 KNCN KRT18P55 KRT19 KRT19P2 KRT20 KRT25 KRT28 KRT4 KRT82 KRTAP10-10 KRTAP10-12 KRTAP10-6 KRTAP10-7 KRTAP12-1 KRTAP12-2 KRTAP12-3 KRTAP21-1 KRTAP26-1 KRTAP5-2 KRTAP9-1 KRTDAP KSR2 L1TD1 L3MBTL1
LAMA1 LAMA2 LAMA4 LAMB1 LAYN LBP LCE1A LCE2D LCN10 LCN8 LCP1 LDB2 LEMD1 LGALS16 LGI1 LGI2 LGI3 LGR5 LGR6 LHCGR LHFPL1 LHFPL3 LHFPL4 LHX8 LIMCH1
LIN28B LIN7A LINC00028 LINC00163 LINC00254 LINC00272 LINC00273 LINC00310 LINC00326 LINC00421 LINC00473 LINC00475 LINC00485 LINC01548 LINC01558 LINC01565 LINC02249 LINC02694 LINC02897 LINGO3 LIX1 LMO3 LMOD1 LMTK3 LMX1B
LOC100126784 LOC100127983 LOC100128076 LOC100128239 LOC100128640 LOC100128811 LOC100129316 LOC100129662 LOC100130015 LOC100130298 LOC100130581 LOC100130673 LOC100131176 LOC100131320 LOC100131366 LOC100134259 LOC100144602 LOC100190938 LOC100192426 LOC100271702 LOC100271832 LOC100286979 LOC100287482 LOC100287846 LOC100288524
LOC100288974 LOC100289255 LOC100289656 LOC100329135 LOC100505619 LOC100505746 LOC100506035 LOC100506068 LOC100506085 LOC100506409 LOC100507043 LOC100507064 LOC100507218 LOC100507421 LOC100507588 LOC100507605 LOC100628307 LOC113230 LOC127841 LOC139201 LOC145845 LOC148709 LOC149086 LOC149837 LOC151658
LOC154860 LOC154872 LOC157627 LOC200726 LOC254099 LOC255167 LOC283143 LOC283392 LOC283683 LOC283888 LOC284801 LOC285972 LOC286002 LOC286186 LOC286189 LOC338651 LOC339442 LOC339529 LOC375196 LOC375295 LOC386597 LOC388630 LOC388946 LOC388948 LOC389023
LOC389033 LOC389332 LOC389458 LOC389493 LOC392232 LOC400238 LOC400456 LOC400643 LOC401463 LOC402160 LOC407835 LOC440461 LOC440896 LOC440925 LOC441177 LOC442421 LOC641515 LOC641518 LOC643441 LOC643623 LOC644189 LOC644554 LOC645166 LOC646278 LOC653486
LOC728012 LOC728739 LOC729041 LOC730101 LOC90246 LONRF2 LONRF3 LOX LOXL4 LPA LPAR4 LRAT LRFN5 LRP1 LRP1B LRP2 LRRC20 LRRC25 LRRC31 LRRC32 LRRC36 LRRC38 LRRC43 LRRC74A LRRC8B
LRRIQ1 LRRN1 LSAMP LSMEM2 LTK LUZP2 LVRN LY75 LY75-CD302 LY86-AS1 LYPD5 LYSMD2 LYZL6 LZTS3 M1 MAB21L1 MADCAM1 MAGI2 MAL MANBA MAP1A MAP1B MAP3K15 MAP6 MAP7D2
MAPK4 MAPK8IP2 MAPRE2 MARCHF1 MARCHF11 MARCHF3 MARCKSL1 MARCO MARK2P9 MASP1 MATK MATN3 MC3R MC5R MCAM MCHR1 MCHR2 MCOLN3 MDGA2 MEFV MEGF10 MEGF11 MEGF8 MEIOB MEIOC
MEIS3 MEOX2 MEP1B METTL21C MFAP3L MFRP MGARP MGAT3 MGAT4A MGC12916 MGC2889 MGST1 MIAT MICU3 MIMT1 MINAR1 MIOX MIP MIR10B MIR1234 MIR124-1 MIR124-2 MIR1253 MIR1257 MIR1258
MIR137 MIR146B MIR1471 MIR147B MIR181D MIR218-2 MIR223 MIR2682 MIR3131 MIR3150A MIR3150B MIR3189 MIR3200 MIR3648-1 MIR3687 MIR3689A MIR3689E MIR3689F MIR379 MIR381 MIR411 MIR4252 MIR4262 MIR4299 MIR4321
MIR4325 MIR4526 MIR4634 MIR4649 MIR4783 MIR4792 MIR492 MIR504 MIR548Q MIR572 MIR585 MIR618 MIR663A MIR663B MIR764 MIR99AHG MIXL1 MKX MLANA MLNR MME MMP16 MMP21 MMP23B MMP24
MMP25 MMRN1 MOBP MOCOS MOGAT1 MOS MOXD1 MPEG1 MPO MPP2 MPPED2 MRAP2 MRGPRE MRGPRX1 MRGPRX2 MROH7 MROH7-TTC4 MSC MSRB3 MSX2P1 MT1B MT1DP MT1JP MT3 MT4
MTARC1 MTNR1A MTNR1B MUC4 MX2 MXRA5 MYB MYBPC2 MYCN MYCNOS MYF5 MYF6 MYH11 MYH14 MYH15 MYL4 MYL9 MYLK MYO1F MYO3A MYO5B MYOC MYOCD MYOM1 MYOM2
MYOZ1 NAA11 NAALAD2 NACAD NALCN NALF1 NANOS3 NAP1L6P NAT16 NBEA NCAM1 NCAM2 NCCRP1 NCMAP NDNF NDRG2 NDST3 NDST4 NECAB1 NECTIN3 NEFH NEFM NEIL1 NELL1 NETO1
NEUROG2 NEUROG3 NEXMIF NFAM1 NFATC1 NFATC2 NFE2 NFIC NGB NICOL1 NID1 NID2 NIM1K NINJ2 NKAIN2 NKAIN3 NKAPL NKX1-2 NKX2-2 NKX2-3 NKX2-4 NKX2-8 NKX3-1 NKX6-2 NLGN1
NLGN4X NLRP14 NMBR NMNAT2 NMRK2 NMUR1 NOC2L NOL4 NOTCH3 NOTUM NOVA1 NOVA2 NOX1 NOXO1 NPAS1 NPAS4 NPBWR1 NPFFR1 NPFFR2 NPHS2 NPL NPM2 NPPB NPR1 NPR3
NPTX1 NPTX2 NPW NPY NPY2R NPY5R NR2E1 NR3C2 NR4A1 NRAD1 NRG1 NRG3 NRROS NRTN NRXN1 NRXN3 NSUN7 NTN1 NTN3 NTN4 NTSR1 NUDT10 NWD2 NXPH1 NYX
OCLN OCSTAMP OLFM2 OLFML2A OPRK1 OPRM1 OR1N2 OR2C1 OR2K2 OR4D5 OR4F13P OR51T1 OR6S1 OR7A5 OR8S1 ORAI2 OSBP2 OSR1 OTOP1 OTOP2 OTOP3 OTP OXCT2 OXGR1 OXR1
OXT P2RX2 P2RX5 P2RX5-TAX1BP3 P3H4 P4HA3 PABPC3 PABPC4L PABPC5 PAIP2B PAK3 PAK5 PALM PALM2AKAP2 PALM3 PAPOLB PAPSS2 PAQR5 PAQR9 PARM1 PASD1 PAX1 PAX3 PCDH10 PCDH17
PCDH18 PCDH8 PCDH9 PCDHAC1 PCDHAC2 PCDHB1 PCDHGA2 PCDHGA3 PCDHGA4 PCDHGA6 PCDHGA9 PCDHGB6 PCDHGB8P PCDHGC4 PCK1 PCOLCE2 PCP4L1 PCSK1 PCSK1N PDE10A PDE1C PDE3A PDE4B PDE9A PDGFD
PDGFRA PDGFRL PDK4 PDLIM4 PDZD11 PDZD4 PDZRN3 PDZRN4 PEAK3 PECR PEG3 PENK PEPD PERM1 PEX5L PF4V1 PGAM2 PGLYRP1 PGM5 PGR PHF24 PHOX2B PHYHIP PHYHIPL PIANP
PIEZO2 PIK3AP1 PIK3CD PIK3R3 PIK3R5 PIP5K1B PIP5KL1 PIRT PITX3 PKDCC PKN1 PLA2G12B PLA2G1B PLAAT1 PLAAT3 PLAAT5 PLAC9 PLAGL1 PLB1 PLCB1 PLCB4 PLCL1 PLCL2 PLCXD3 PLD5
PLEKHD1 PLEKHH2 PLIN4 PLIN5 PLK5 PLLP PLPP4 PLPPR1 PLPPR4 PLPPR5 PLXDC1 PLXNC1 PLXND1 PM20D1 PMP22 PNCK PNMA2 PNMA3 PNMA8A PNMT PNOC PODN POMC PON3 POPDC1
POPDC1-AS1 POU4F2 POU4F3 POU6F2 PPARG PPARGC1A PPFIA2 PPFIBP2 PPM1E PPM1N PPP1R14D PPP1R15B PPP1R16B PPP1R3B PPP1R9A PRDM14 PRDM16 PRDM7 PRDM8 PREX1 PRKAA2 PRKACG PRKAG3 PRKCG PRKD1
PRM2 PROK2 PROKR1 PRR16 PRR21 PRR29 PRR30 PRR35 PRRG3 PRRT2 PRRX1 PRSS35 PRSS55 PRTG PSD2 PSKH2 PTCHD3 PTCHD4 PTGER3 PTGFR PTGIR PTGS1 PTH PTH2R PTN
PTPN5 PTPRJ PTPRN PTPRN2 PTPRO PTPRR PTPRT PTPRU PVALEF PYDC1 PYGO1 PZP2P QRFPR R3HCC1 R3HDML RAB11FIP4 RAB15 RAB33A RAB39B RAB3C RAB40A RAB42 RAB6C RAB6D RAE1
RAET1K RALYL RAMP2 RAP1GAP RAPGEF4 RARB RARRES1 RARRES2 RASAL3 RASEF RASGRF1 RASGRP1 RASGRP4 RASL10A RASL10B RASL11B RAX2 RBBP7 RBFOX1 RBM20 RBM41 RBM46 RBP1 RBP4 RBP7
RCOR2 RCSD1 RDH8 REEP2 REEP6 REM1 REM2 REST RETREG1 RFPL2 RFTN2 RFX6 RGCC RGL3 RGMA RGN RGS11 RGS22 RGS6 RGS7 RIC3 RIIAD1 RIMKLA RIMS1 RIMS2
RIPOR2 RIPPLY2 RIPPLY3 RLN3 RMRP RMST RNASE1 RNASE12 RNASE2 RND2 RNF126P1 RNF157 RNF175 RNF183 RNF222 RNF223 ROBO1 ROCK1P1 ROPN1L RORB RPL23P8 RPP25 RPRML RPS6KA2 RRAD
RRAGD RSPH4A RSPO1 RSPO3 RTBDN RTL4 RTN4RL1 RUNX1T1 RXRG RYR1 RYR2 RYR3 SACS SAG SALL1 SALL2 SALL3 SAMD14 SAXO5 SBSPON SCCPDH SCGB1B2P SCGB1C1 SCGB1D1 SCGB3A1
SCIN SCML2 SCN5A SCN9A SCNN1G SCRT1 SCUBE2 SCYL1 SDS SEC14L4 SELENOV SEMA3B SEMA3E SEMA3G SEMA4A SEMA4G SEMA6A SEMA6D SEPTIN5 SEPTIN6 SERHL2 SERP2 SERPINB9 SEZ6L SEZ6L2
SFMBT2 SFRP2 SFRP4 SFRP5 SGCZ SGK1 SGPP2 SH3GL2 SHANK1 SHC3 SHCBP1L SHD SHE SHISA2 SHISA3 SHISA4 SHISA6 SHISA7 SHISA8 SHISA9 SHISAL2A SHOX SIAH3 SIDT1 SIRPG
SIX6 SLC11A1 SLC15A1 SLC15A3 SLC16A11 SLC16A12 SLC16A14 SLC17A3 SLC17A6 SLC17A8 SLC18A3 SLC1A1 SLC1A2 SLC22A14 SLC22A16 SLC22A17 SLC24A2 SLC24A3 SLC25A47 SLC26A3 SLC26A4 SLC26A5 SLC27A2 SLC27A6 SLC28A1
SLC29A4 SLC2A10 SLC2A14 SLC30A10 SLC30A2 SLC30A3 SLC34A2 SLC35D3 SLC35F1 SLC35G2 SLC36A3 SLC40A1 SLC45A3 SLC46A2 SLC4A1 SLC4A4 SLC51A SLC5A2 SLC5A5 SLC5A7 SLC6A13 SLC6A14 SLC6A19 SLC6A3 SLC7A10
SLC7A14 SLC7A3 SLC7A4 SLC8A1 SLC9A2 SLC9A3 SLC9A5 SLC9A7P1 SLC9C2 SLCO2A1 SLCO4A1 SLCO4C1 SLFN11 SLIT1 SLITRK1 SLITRK2 SLITRK3 SLN SMAD9 SMARCA1 SMCO4 SMIM24 SMIM45 SMOC2 SMPDL3B
SMTNL1 SNTB1 SNTG2 SNX16 SNX22 SNX31 SOBP SORBS2 SORBS3 SORCS1 SOWAHA SOWAHB SOX11 SOX17 SOX18 SOX5 SP5 SP7 SP9 SPACA1 SPAG6 SPATA9 SPATS1 SPDYE4 SPECC1
SPEG SPHKAP SPIB SPINK2 SPOCK3 SPP1 SPRNP1 SPTBN1 SPTBN4 SPTSSB SRD5A2 SRRM4 SRSF12 SSTR1 SSTR3 SSTR4 SSUH2 ST6GALNAC5 ST8SIA1 ST8SIA5 STAC STAC2 STAG3 STARD9 STBD1
STK3 STK32A STK32C STK33 STMN2 STMND1 STOX2 STRBP STX11 STX1B SULT1C2 SULT2A1 SULT2B1 SULT4A1 SUSD4 SUSD5 SV2A SV2C SVEP1 SYBU SYCE1 SYCN SYCP1 SYK SYN2
SYN3 SYNE1 SYNGR1 SYNGR3 SYNM SYNPR SYPL2 SYT1 SYT10 SYT13 SYT14 SYT15 SYT17 SYT2 SYT3 SYT4 SYT5 SYTL4 TAAR6 TAC1 TACR3 TAF1L TAFA4 TAFA5 TAL1
TAS1R3 TAS2R42 TAT TBC1D30 TBC1D8B TBX10 TBX18 TBX2 TBX20 TBX4 TCEAL1 TCEAL2 TCEAL3 TCEAL5 TCEAL6 TCF21 TCF23 TCF24 TCL1A TCP10L TCP11 TDRD10 TDRD5 TEAD2 TEKT3
TEKT4 TERT TESPA1 TET1 TEX26 TF TFAP2E TGM2 TGM5 THEMIS THEMIS2 THRA THRB THSD7A TIAM1 TIFAB TIGD3 TIMP2 TINCR TIPE3 TLCD4-RWDD3 TLE6 TLR2 TLX2 TM4SF5
TM6SF2 TMC3 TMC5 TMC6 TMEFF2 TMEM108 TMEM121 TMEM121B TMEM130 TMEM132C TMEM132D TMEM145 TMEM150C TMEM163 TMEM169 TMEM170B TMEM174 TMEM176A TMEM176B TMEM178A TMEM181 TMEM200B TMEM202 TMEM215 TMEM221
TMEM229A TMEM266 TMEM35A TMEM38A TMEM47 TMEM59L TMIE TMOD2 TMPRSS3 TMPRSS9 TMSB15A TMSB4X TMTC1 TNFRSF10C TNFRSF11A TNFRSF13C TNFRSF18 TNFRSF8 TNNI1 TOX TP73 TPM3 TPPP TPPP2 TRANK1
TRAPPC5 TRARG1 TREML4 TRHDE TRIM2 TRIM36 TRIM54 TRIM67 TRIM71 TRIM9 TRO TRPA1 TRPC4 TRPC5 TRPC6 TRPV2 TSHR TSLP TSPAN11 TSPAN12 TSPAN19 TSPAN2 TSPAN7 TSPEAR TTC28
TTC29 TTC34 TTC7B TTC9 TTC9B TTL TTLL9 TTPA TTR TUBA1A TUBA4A TUBA8 TUBB2B TUBB4A TWIST1 TWIST2 TYMP UBA1 UBASH3A UBE2U UBL4B UCMA UCN3 UCP1 UCP2
UGT3A2 UGT8 ULBP1 UNC13A UNC45B UNC80 UPK2 UQCC4 URAD USP44 USP50 VASH1 VASH2 VAT1L VAV3 VCAN VENTX VGLL3 VIPR2 VLDLR VMO1 VSIG4 VSTM2A VSX2 VWA2
VWCE VWDE WDR38 WDR72 WDR86 WFDC12 WFDC13 WFDC8 WFDC9 WFIKKN2 WIPF1 WNK2 WNK3 WNK4 WNT1 WNT2 WNT3 WNT4 WNT8B WNT9A WNT9B WSCD1 XKR4 XKRX XPNPEP2
YBX2 YBX3P1 YPEL1 ZACN ZBTB8B ZC4H2 ZDBF2 ZDHHC11 ZDHHC15 ZDHHC22 ZDHHC23 ZFHX4 ZFP37 ZFPM2 ZIC3 ZIM2 ZMAT4 ZMYND15 ZNF154 ZNF19 ZNF214 ZNF232 ZNF239 ZNF280B ZNF382
ZNF385B ZNF385D ZNF415 ZNF454 ZNF521 ZNF529 ZNF556 ZNF608 ZNF662 ZNF695 ZNF804A ZNF804B ZNF853 ZNF876P ZNF883 ZPBP ZRANB2-AS1 ZSWIM2 ZSWIM5 ZYG11A

Gene list: H3K27me3 keratinocyte hg19
